Gene list: positive regulation of ATP biosynthetic process
Species: Homo sapiens
Database: Harmonizome dataset GO Biological Process Annotations 2023
Description: Any process that activates or increases the frequency, rate or extent of ATP biosynthetic process. (Gene Ontology, GO_2001171)
Link: http://amigo.geneontology.org/amigo/term/GO_2001171
Set type: biological process
Association: gene-biological process associations from curated gene annotations
Measurement: association by literature curation

Genes (9):
VCP IL4 PINK1 PPARA TREM2 PID1 TMSB4X PPARGC1A ENO1
